Phenotype: Spinning
Species: Homo sapiens
Database: Human Phenotype Ontology gene annotations
Description: An excessive frequency of spinning one's body.
Identifier: HP:5200069
Synonyms: Twirling
Parent terms: is a Stereotypic whole-body movements; is a Vestibular sensory seeking

Genes with this phenotype in their diseases (1):
- MSL2 (MSL complex subunit 2): Karayol-Borroto-Haghshenas neurodevelopmental syndrome (OMIM:620985, 1/4)
